Gene list: PMC3685413 F2
Species: Homo sapiens
Database: Enrichr library PFOCR Pathways 2023
Study: PMC3685413
Set type: genes read from a pathway figure of a published paper
Resource: https://pfocr.wikipathways.org/

Genes (14):
- CCNB3 (cyclin B3)
- CD14 (CD14 molecule)
- CHD8 (chromodomain helicase DNA binding protein 8)
- CPSF2 (cleavage and polyadenylation specific factor 2)
- CREBBP (CREB binding lysine acetyltransferase)
- ERCC4 (ERCC excision repair 4, endonuclease catalytic subunit)
- FANCA (FA complementation group A)
- HDAC4 (histone deacetylase 4)
- IRAK4 (interleukin 1 receptor associated kinase 4)
- MSH4 (mutS homolog 4)
- MYC (MYC proto-oncogene, bHLH transcription factor)
- RYK (receptor like tyrosine kinase)
- SPOP (speckle type BTB/POZ protein)
- XPO1 (exportin 1)
